# hepatitis A

Organism: Xenopus tropicalis
Source: Alliance of Genome Resources disease annotations
Evidence codes: IEA electronic annotation

A viral hepatitis that results in inflammation located in liver, has material basis in Hepatitis A virus (Hepatovirus ahepa), which is transmitted by ingestion of contaminated food or water, or transmitted by direct contact with an infected person. The infection has symptom fever, has symptom fatigue, has symptom loss of appetite, has symptom nausea, has symptom vomiting, has symptom abdominal pain, has symptom clay-colored bowel movements, has symptom joint pain, and has symptom jaundice.

Associated genes (5):
- ctla4 (cytotoxic T-lymphocyte associated protein 4): marker via orthology, IEA based on CTLA4 (Hsa)
- pdcd1 (programmed cell death 1): marker via orthology, IEA based on PDCD1 (Hsa)
- tnf (tumor necrosis factor): marker via orthology, IEA based on TNF (Hsa)
- xrcc1 (X-ray repair complementing defective repair in Chinese hamster cells 1): implicated via orthology, IEA based on XRCC1 (Hsa)
- ace (angiotensin I converting enzyme): implicated via orthology, IEA based on ACE (Hsa)

Identifier: DOID:12549
Synonyms: infectious hepatitis; viral hepatitis A; viral hepatitis, type A
Parent terms: is a Enterovirus Infections; is a Human Viral Hepatitis
